Organism: Sus scrofa
Source: Gene Ontology annotations
Aspect: molecular function
Evidence codes: IEA electronic annotation

Genes annotated directly (1):
- SLC16A10 (solute carrier family 16 member 10): enables, IEA

GO term: L-tyrosine transmembrane transporter activity
Enables the transfer of L-tyrosine from one side of a membrane to the other. L-tyrosine is 2-amino-3-(4-hydroxyphenyl)propanoic acid.
Identifier: GO:0005302
Synonyms: L-tyrosine permease activity
Parent terms: is a aromatic amino acid transmembrane transporter activity; is a L-amino acid transmembrane transporter activity
